pexophagy
Bos taurus, Gene Ontology annotations

The selective autophagy process in which a peroxisome is degraded by macroautophagy.

Identifier: GO:0000425
Synonyms: macropexophagy
Parent terms: is a macroautophagy; is a autophagy of peroxisome
Aspect: biological process
Evidence codes: IBA biological aspect of ancestor; IEA electronic annotation; ISS sequence or structural similarity

Genes annotated directly (6):
- ACBD5 (acyl-CoA binding domain containing 5): involved in, IEA
- ATG2A (autophagy related 2A): involved in, IBA
- PEX5 (peroxisomal biogenesis factor 5): involved in, ISS; IEA
- PIK3C3 (phosphatidylinositol 3-kinase catalytic subunit type 3): involved in, IBA
- PJVK (pejvakin): involved in, IEA
- RB1CC1 (RB1 inducible coiled-coil 1): involved in, IBA
